gastro-intestinal system smooth muscle contraction
Danio rerio, ZFIN single-gene phenotypes, by affected structure or process

A process in which force is generated within smooth muscle tissue, resulting in a change in muscle geometry. This process occurs in the gastro-intestinal system. Force generation involves a chemo-mechanical energy conversion step that is carried out by the actin/myosin complex activity, which generates force through ATP hydrolysis. The gastro-intestinal system generally refers to the digestive structures stretching from the mouth to anus, but does not include the accessory glandular organs (liver, pancreas and biliary tract).

Identifier: GO:0014831
Parent terms: is a smooth muscle contraction
Child terms with annotated genes: intestine smooth muscle contraction (3)
Aspect: biological process

Genes whose perturbation gives this phenotype (1):
- myh11a (myosin, heavy chain 11a, smooth muscle): (process quality) myh11a<m498/m498>; p151Tg; p309Tg ZDB-PUB-120927-26

Further genes annotated to more specific terms (2):
acta2, med24
